pantoate-beta-alanine ligase activity
Pseudomonas aeruginosa PAO1, Gene Ontology annotations

Catalysis of the reaction: ATP + (R)-pantoate + beta-alanine = AMP + diphosphate + (R)-pantothenate.

Identifier: GO:0004592
Parent terms: is a acid-amino acid ligase activity
Aspect: molecular function
Evidence codes: IBA biological aspect of ancestor; IEA electronic annotation

Genes annotated directly (1):
- panC (pantoate--beta-alanine ligase): enables, IEA; IBA
